GO term: mannitol transmembrane transport
Species: Escherichia coli K-12
Database: Gene Ontology annotations
Description: The directed movement of mannitol across a membrane. Mannitol is the alditol derived from D-mannose by reduction of the aldehyde group.
Identifier: GO:0015797
Parent terms: is a polyol transmembrane transport; is a carbohydrate transmembrane transport
Aspect: biological process
Evidence codes: IBA biological aspect of ancestor; IDA direct assay; IEA electronic annotation; IMP mutant phenotype

Genes annotated directly (2):
- cmtA (mannitol-specific PTS enzyme IICB component CmtA): involved in, IEA
- mtlA (mannitol-specific PTS enzyme IICBA component): acts upstream of or within, IMP PMID:2496114; IDA PMID:6350293 | involved in, IBA
